asymmetric growth
Homo sapiens, Harmonizome dataset HPO Gene-Disease Associations

A growth pattern that displays an abnormal difference between the left and the right side. (Human Phenotype Ontology, HP_0100555)

Link: http://compbio.charite.de/hpoweb/showterm?id=HP:0100555
Set type: phenotype
Association: gene-phenotype associations by mapping disease genes to disease phenotypes
Measurement: association by data aggregation

Genes (34):
- SKI (SKI proto-oncogene)
- PTEN (phosphatase and tensin homolog)
- RASA1 (RAS p21 protein activator 1)
- HDAC6 (histone deacetylase 6)
- IGF2 (insulin like growth factor 2)
- H19 (H19 imprinted maternally expressed transcript)
- AKT1 (AKT serine/threonine kinase 1)
- PTHLH (parathyroid hormone like hormone)
- KCNQ1OT1 (KCNQ1 opposite strand/antisense transcript 1)
- HRAS (HRas proto-oncogene, GTPase)
- PORCN (porcupine O-acyltransferase)
- CEP126 (centrosomal protein 126)
- KCNAB2 (potassium voltage-gated channel subfamily A regulatory beta subunit 2)
- IDH2 (isocitrate dehydrogenase (NADP(+)) 2)
- TRPV4 (transient receptor potential cation channel subfamily V member 4)
- EBP (EBP cholestenol delta-isomerase)
- EFNB1 (ephrin B1)
- NSDHL (NAD(P) dependent 3-beta-hydroxysteroid dehydrogenase NSDHL)
- COL2A1 (collagen type II alpha 1 chain)
- GABRD (gamma-aminobutyric acid type A receptor subunit delta)
- AGGF1 (angiogenic factor with G-patch and FHA domains 1)
- GNAQ (G protein subunit alpha q)
- CDKN1C (cyclin dependent kinase inhibitor 1C)
- NSD1 (nuclear receptor binding SET domain protein 1)
- HOXD13 (homeobox D13)
- IKBKG (inhibitor of nuclear factor kappa B kinase regulatory subunit gamma)
- SALL1 (spalt like transcription factor 1)
- PIK3CA (phosphatidylinositol-4,5-bisphosphate 3-kinase catalytic subunit alpha)
- KRAS (KRas proto-oncogene, GTPase)
- AKT2 (AKT serine/threonine kinase 2)
- MNX1 (motor neuron and pancreas homeobox 1)
- CPLANE1 (ciliogenesis and planar polarity effector complex subunit 1)
- PRDM16 (PR/SET domain 16)
- IDH1 (isocitrate dehydrogenase (NADP(+)) 1)
